# PPP1R10

Organism: Homo sapiens
Source: Harmonizome dataset Pathway Commons Protein-Protein Interactions
Set type: interacting protein
Association: protein-protein associations from low-throughput or high-throughput protein-protein interaction data
Measurement: association by data aggregation

protein phosphatase 1, regulatory subunit 10. This gene encodes a protein phosphatase 1 binding protein. The encoded protein plays a role in many cellular processes including cell cycle progression, DNA repair and apoptosis by regulating the activity of protein phosphatase 1. This gene lies within the major histocompatibility complex class I region on chromosome 6, and alternatively spliced transcript variants have been observed for this gene. [provided by RefSeq, Jul 2012] (NCBI Entrez Gene Database, 5514)

Genes (744):
TDRD5, LARP1, RBM10, KCTD12, CCT6A, LSM14A, POLRMT, POLD3, CCDC88C, DHX38, CCDC86, RPS10, RPL36A, BCAS2, RPL27, RPL19, SCRIB, NAT10, PLCD3, EIF4E, HNRNPDL, FASTKD2, POLR3C, SMARCC1, HMGB3,
PRPF4, HKDC1, TAF15, MTHFD1L, DDX6, RPL26, RPS7, IARS1, MARS1, SRP9, CTNND1, ALDH18A1, SAFB2, TSR1, MTHFD1, KHDRBS1, NARS1, SYNCRIP, PRRC2C, POLR2B, DDX3X, ATP5PB, EEF1E1, LDHB, RPS12,
TFAM, RPS8, TINF2, SNRPE, ZC3H4, RPL32, RFC2, FUBP3, TERF2, FGFBP1, RNMT, RPL8, ATP5F1D, CHD2, SH2D4A, MICU2, DDX28, DAZAP1, RPS15A, API5, SNRPD1, HARS2, CCAR1, CKAP4, TSLIG3A,
YARS2, PPP3CB, POLR2D, SLIRP, NUDT21, DIS3, MED1, PARP12, PGD, EIF3B, DHRS2, TUBB, SF3B5, PPIL4, NCAPD3, GTF3C4, MPHOSPH10, RTCA, HNRNPU, FEN1, TRMT2A, FAM120A, RPS24, FAM120C, TUFM,
HNRNPM, PKP3, IQGAP1, ZNF768, CCDC124, SLC25A3, SRSF2, MRPS7, TMPO, RPS4X, RPP38, ZNF317, DPY30, PPP1R9A, OGT, ZFR, RPS18, GTF3C1, SEPTIN2, DBR1, NELFA, ERBIN, EIF3L, CCT2, MYBBP1A,
RARS1, SRSF11, RRS1, NOP56, NOA1, POLR1G, P4HB, CNST, DDX17, DARS2, UBC, MRPS16, H1-3, YBX3, BMS1, EIF2S1, MRPL40, ARRB1, EIF3F, HNF4A, ZSCAN12, GNL2, RPL23, UBAP2L, RBM14,
CDC5L, PPP1R12A, H2BC21, HMGB1, NOP16, CENPV, SRSF4, SDAD1, TJP2, CLPB, RSL1D1, DDX47, ZNF592, CHCHD1, MRPS9, ANXA2, RANBP2, RPLP1, NOLC1, YTHDF3, H1-5, PFDN6, TRMT61A, KARS1, RAD50,
NOC3L, SF3A1, CDC42, TSN, MOGS, PLK1, RPS15, HNRNPLL, H1-2, SUPT5H, HEXIM2, AIMP1, ZC3H15, ESYT1, BUD31, S100A10, EIF3I, ACLY, LSM6, GNL3, RREB1, CHERP, MTDH, RBM15, LRPPRC,
RBAK, TFB2M, PEG10, INO80B, MRPL48, IGF2BP1, HNRNPUL2, SERBP1, EIF2S2, DDX21, RBM19, CSNK2B, HNRNPC, SLC3A2, NUSAP1, EIF2S3, NUCLEOLIN, CCDC85C, KIF18A, LUC7L2, ATP5F1C, HNRNPH3, RPS26, TRMT6, MATR3,
RPL18, MRPS2, HACD3, H1-4, DUS3L, G3BP2, MRM1, NXF1, RPA3, NELFCD, KPNB1, ABCF1, RPL31, FIP1L1, HPSE, PPP1R13L, PRKACA, AUH, UTP14A, HSD17B4, HADHB, SRSF1, SPATS2L, EIF3A, MTREX,
PRRC2A, SYNE1, RRP1B, TAF1, RPL36, STOM, DTYMK, MRPS17, HNRNPF, AKAP1, CSTF3, RPL17, EIF5B, WDR33, CDK1, CDK2AP1, POLR1C, HNRNPR, LRRC47, NOP9, MRPS11, DHX9, GTF2I, RPS11, LMTK2,
EIF4H, H3-3A, PPP1CA, PFDN2, MRPS23, MRPS15, PES1, COL17A1, ZC3H11A, EIF3M, DDX27, POLR2C, NAP1L1, PUM3, RBM39, RBMX, FAR1, MRPL11, RPA2, PNO1, NMT1, SF3B4, CTCF, KHSRP, SUB1,
EFTUD2, QARS, DDX5, EPB41L1, RPS3A, EIF3C, DDRGK1, PLOD1, RASSF9, POLR2A, RPS27, DHCR24, H1-10, TP53BP2, RPSA, XRN2, UFL1, RPL10, MRPS14, SHOC2, PUS1, GEMIN5, SNRPA, NRF1, RPS3,
THBS1, LIG3, CCDC85B, FBL, RPL24, TRA2B, ZFP91, CRYBG1, LAMA5, ADISSP, ZNF106, DHX16, SF3B3, PPP1R11, CPVL, ZMYND11, URI1, SRSF5, PPP1R7, RPL6, LRRC59, BEND3, SSR4, PEG3, SNRPD2,
MRPS18B, NEDD8, PPP1R18, ARID5B, ACOT9, H1-1, ZCCHC8, PTRH2, MRPL18, RTCB, SNRPC, CCT3, NELFE, TUBA1C, TRMT112, SNRPB2, GVINP1, NUP50, HNRNPH1, RPL15, ME2, CAVIN1, RPL27A, SF3B1, TIAL1,
PIP4K2A, LSM2, BCLAF1, ESYT2, MRPL41, POLD1, XRCC1, POLR2E, DDX3Y, MMS19, CKAP5, DDX1, POP1, CCT5, SNRNP70, SSBP1, NOP14, EXOSC5, USP7, SRSF9, A1CF, MAGT1, RPAP3, PCBP2, NBN,
MRE11, SRSF7, TRIM28, VARS2, CPT1A, SRPRA, MRPS35, RBM27, SHMT2, COLGALT1, TCP1, MRPS34, SSB, MRPL9, AHNAK, WDR82, POLR2I, SRSF3, CPSF7, FARP1, TERF2IP, PIH1D1, PPP1R12B, CSTF1, G3BP1,
RPS4Y2, HNRNPL, NME1, SNRPA1, ZCCHC3, DHX15, EIF3K, SART1, TARDBP, PLEC, PTCD3, CHD8, SOX15, MAP4, DDX56, ALYREF, MRPS27, EIF4G1, GTPBP1, PABPN1, LSM7, LSM5, PUS7, DDX50, U2SURP,
GUF1, FMR1, SREK1, PRPF19, C1QBP, CAVIN3, ERH, FUBP1, CIRBP, DKC1, TFPI, HSPA9, RPS29, PPP1R8, NOC2L, U2AF1, LYAR, HS2ST1, RPS9, ASPH, TECR, CELF1, CALD1, FUS, CHLSN,
ZNF787, EEF1D, BYSL, C19orf53, PRPF8, CSTF2, RTRAF, PTBP1, IK, AIMP2, XRCC6, GPKOW, DDX55, RPL35, TPRN, RBBP4, AGBL1, LSM1, POLR2H, SRP14, EIF4A1, GTF3C2, CCT8, ATP5F1A, RPL4,
ILF3, TOP1, PPP1R9B, PUF60, HNRNPD, PHF5A, HP1BP3, PRPF3, SUMO1, MSH2, POLR3D, HSDL2, EWSR1, ALPP, RCC1, ATAD3A, RPS25, HEXIM1, ILF2, MRPL15, DNAAF10, SGPL1, RFC1, HSPA4, MTFMT,
ZNF174, RANGAP1, CWF19L1, PRPF6, LUC7L3, USP10, ISG15, DAP3, LSM3, LDHA, SCAF4, MRPS26, PSPC1, EPRS1, GTF3C5, NIPSNAP1, RIF1, ATP5PD, RBM42, KPNA2, POT1, ZNF687, RARS2, DDX54, LUC7L,
DDX23, PDRG1, MGME1, SUPV3L1, CPSF2, DDX39B, HNRNPA1, PRP4K, DDX46, TMEM214, TUBA4A, RPL26L1, BUD23, ASF1A, DDOST, RPS6, RPA1, NONO, PTBP3, CHTF18, PYCR3, PECR, HSPA1B, RPL38, PPP1R13B,
RPLP2, POLR1A, CDCA2, MARK2, EIF4B, U2AF2, RPL22, ZNF462, DRG1, MRPL12, PNPLA6, ALKBH5, MPG, CAPRIN1, HNRNPK, PPP1R2, SFPQ, RPL21, HNRNPA3, POLR3A, AKAP8, RPS4Y1, PRPF31, SF3A3, RRP12,
MCM3, GTPBP10, YLPM1, EEF1G, MRPS28, YBX1, RPN1, HNRNPA2B1, AIFM1, POLDIP3, IMPDH2, HTATSF1, RFC4, RPL23A, MRPS12, RECQL, RBM26, H4C6, DDX18, HADHA, DNAJC9, RBM3, ZNF362, DNAJC13, UBA52,
DHX30, SMU1, RPS28, NPM1, DECR2, ZNF326, IFI16, SPTBN1, ESF1, AP2A1, HSPA8, RPS13, TRIM29, MRPS31, LARS1, GPATCH4, RPL7, ABCF2, SND1, SF3B2, PRMT1, RPL7A, PABPC1, HNRNPA0, RPS17,
PPP1CC, EEF1B2, EMG1, HDLBP, SNRPD3, RSBN1, IGF2BP3, CPSF1, EML4, ELAVL1, FN1, TSLIG3B, SRPRB, SUMO3, RPS14, UTP23, EIF3H, RPS2, ABT1, XRCC5, TOX4, THRAP3, EXOSC6, USP39, NSUN2,
SNU13, IGF2BP2, TP53, RPP30, SNRNP200, APEX1, SLC1A3, EIF3G, STRAP, GRWD1, HNRNPAB, RBM17, ZC3HAV1, RUVBL2, TMEM109, RPS23, NELFB, EHHADH, NOM1, RPL3, SF3A2, CCT7, SEPTIN9, PPP1CB, FXR1,
UTP3, TARS2, MCM4, MCM5, EXOSC4, SEPTIN7, SRSF6, ADARB2, NOC4L, CSDE1, DARS1, NME2, PPIG, HMGB2, RPL5, CCT4, MKI67, PLOD3, POP5, DDX42, NOP53, PCBP1, ZFYVE9, TRIM25, IMP3,
EIF3E, BCKDK, CNP, LARP4, SLC27A2, MARCKS, TJP1, PLRG1, PARP1, MCPH1, EIF3D, LAD1, MRPS18C, CPSF6, MICU1, NAA38, PPP1R12C, SLTM, PRKDC

Link: http://www.ncbi.nlm.nih.gov/gene/5514
